Organism: Homo sapiens
Source: Enrichr library Rummagene signatures
Set type: gene sets mined from supplementary tables of open-access papers
Resource: https://rummagene.com/

Labelled up (45):
- A2M (alpha-2-macroglobulin)
- ADRA2A (adrenoceptor alpha 2A)
- ARHGAP23 (Rho GTPase activating protein 23)
- ARL4C (ARF like GTPase 4C)
- BOK (BCL2 family apoptosis regulator BOK)
- CCDC3 (coiled-coil domain containing 3)
- CCN2 (cellular communication network factor 2)
- CDH6 (cadherin 6)
- CHST14 (carbohydrate sulfotransferase 14)
- COL18A1 (collagen type XVIII alpha 1 chain)
- COL4A2 (collagen type IV alpha 2 chain)
- DOK5 (docking protein 5)
- EHD3 (EH domain containing 3)
- ETS1 (ETS proto-oncogene 1, transcription factor)
- GADD45A (growth arrest and DNA damage inducible alpha)
- GAS6 (growth arrest specific 6)
- HAS2 (hyaluronan synthase 2)
- HSPG2 (heparan sulfate proteoglycan 2)
- IFITM2 (interferon induced transmembrane protein 2)
- IFITM3 (interferon induced transmembrane protein 3)
- IGF2 (insulin like growth factor 2)
- IL1R1 (interleukin 1 receptor type 1)
- ITPKB (inositol-trisphosphate 3-kinase B)
- KANK4 (KN motif and ankyrin repeat domains 4)
- LIMCH1 (LIM and calponin homology domains 1)
- LRRN3 (leucine rich repeat neuronal 3)
- MYL9 (myosin light chain 9)
- N4BP3 (NEDD4 binding protein 3)
- NRP2 (neuropilin 2)
- P3H2 (prolyl 3-hydroxylase 2)
- PARM1 (prostate androgen-regulated mucin-like protein 1)
- PCOLCE (procollagen C-endopeptidase enhancer)
- PRKCA (protein kinase C alpha)
- PTPRE (protein tyrosine phosphatase receptor type E)
- RGS5 (regulator of G protein signaling 5)
- SDC2 (syndecan 2)
- SEMA3A (semaphorin 3A)
- SEMA3C (semaphorin 3C)
- TAGLN (transgelin)
- TOM1L2 (target of myb1 like 2 membrane trafficking protein)
- TPM1 (tropomyosin 1)
- TPM2 (tropomyosin 2)
- ZIC1 (Zic family zinc finger 1)
- ZIC2 (Zic family zinc finger 2)
- ZNF787 (zinc finger protein 787)

Gene set: PMC4686761-ncomms10068-s4.xlsx-TableS3D-PAX7OE Up specific-Supplementary Data 3D - Expression Of Up-Regulated Genes 1 5 Fold Change Specifically In NSC PTEN Lenti PAX7 Vs NSC PTEN Lenti Luc
Study: PMC4686761
